chemical synaptic transmission
Mus musculus, Gene Ontology annotations

The vesicular release of classical neurotransmitter molecules from a presynapse, across a chemical synapse, the subsequent activation of neurotransmitter receptors at the postsynapse of a target cell (neuron, muscle, or secretory cell) and the effects of this activation on the postsynaptic membrane potential and ionic composition of the postsynaptic cytosol. This process encompasses both spontaneous and evoked release of neurotransmitter and all parts of synaptic vesicle exocytosis. Evoked transmission starts with the arrival of an action potential at the presynapse.

Identifier: GO:0007268
Parent terms: is a anterograde trans-synaptic signaling
Child terms with annotated genes: synaptic transmission, dopaminergic (19); neurotransmitter secretion (91); neuron-neuron synaptic transmission (11); synaptic transmission, cholinergic (24); neuromuscular synaptic transmission (31); synaptic transmission, glutamatergic (56); synaptic transmission, GABAergic (37); synaptic transmission, glycinergic (5); spontaneous synaptic transmission (11); excitatory chemical synaptic transmission (13); inhibitory chemical synaptic transmission (11); synaptic transmission, serotonergic (1); chemical synaptic transmission, postsynaptic (81); induction of synaptic vesicle exocytosis by positive regulation of presynaptic cytosolic calcium ion concentration (1)
Aspect: biological process
Evidence codes: IBA biological aspect of ancestor; IC inferred by curator; IDA direct assay; IEA electronic annotation; IGI genetic interaction; IMP mutant phenotype; ISO sequence orthology; ISS sequence or structural similarity; NAS non-traceable author statement; TAS traceable author statement

Genes annotated directly (85):
- Slc17a7 (solute carrier family 17 (sodium-dependent inorganic phosphate cotransporter), member 7): acts upstream of or within, IMP (occurs in retina) PMID:17611277
- Slc12a5 (solute carrier family 12, member 5): acts upstream of or within, IMP PMID:11395011
- Gjd2 (gap junction protein, delta 2): acts upstream of or within, IMP PMID:15659592
- Sncb (synuclein, beta): acts upstream of or within, IGI with Snca (occurs in hippocampus) PMID:20974939; IGI with Sncg (occurs in hippocampus) PMID:20974939 | involved in, IBA
- Met (met proto-oncogene, receptor tyrosine kinase): involved in, IMP PMID:21490227
- Apba1 (amyloid beta precursor protein binding family A member 1): acts upstream of or within, IGI with Apba2 (occurs in central nervous system) PMID:17167098; IGI with Apba3 (occurs in central nervous system) PMID:17167098; IMP (occurs in central nervous system) PMID:17167098 | involved in, IBA; IEA
- Spg11 (SPG11, spatacsin vesicle trafficking associated): involved in, ISS; IBA; IEA; ISO
- Snca (synuclein, alpha): acts upstream of or within, IGI with Sncg (occurs in hippocampus) PMID:20974939; IGI with Sncb (occurs in hippocampus) PMID:20974939
- Gria1 (glutamate receptor, ionotropic, AMPA1 (alpha 1)): acts upstream of or within, IGI with Cacna1g (occurs in cerebellar cortex) PMID:19657020
- Sv2b (synaptic vesicle glycoprotein 2b): acts upstream of or within, TAS PMID:12687700 | involved in, IEA
- Vdac3 (voltage-dependent anion channel 3): acts upstream of or within, IMP PMID:11907043
- Mink1 (misshapen-like kinase 1 (zebrafish)): involved in, ISS; ISO
- Ston2 (stonin 2): acts upstream of or within, IC PMID:14726597
- Unc13b (unc-13 homolog B): acts upstream of or within, IMP PMID:12070347 | involved in, IEA
- Cacnb2 (calcium channel, voltage-dependent, beta 2 subunit): acts upstream of or within, IMP (occurs in retina inner plexiform layer) PMID:11980879 | involved in, IBA
- Fgf14 (fibroblast growth factor 14): acts upstream of or within, IGI with Fgf12 PMID:17678857
- Myo5a (myosin VA): acts upstream of or within, IMP PMID:15316067
- Cdh8 (cadherin 8): acts upstream of or within, IMP (occurs in spinal cord dorsal horn) PMID:17392463
- Vdac1 (voltage-dependent anion channel 1): acts upstream of or within, IMP PMID:11907043
- Agrn (agrin): acts upstream of or within, IDA PMID:8653788 | involved in, IBA; ISO; IEA
- Chat (choline O-acetyltransferase): acts upstream of or within, IMP PMID:12533614
- Sv2c (synaptic vesicle glycoprotein 2c): acts upstream of or within, TAS PMID:12687700 | involved in, IEA
- Gls (glutaminase): acts upstream of or within, IMP PMID:16641247
- Dmxl2 (Dmx-like 2): acts upstream of or within, IMP (has target end location main olfactory bulb olfactory nerve layer) PMID:30735494
- Nrxn3 (neurexin III): acts upstream of or within, IGI with Nrxn2 PMID:12827191; IGI with Nrxn1 PMID:12827191
- Mycbpap (MYCBP associated protein): involved in, ISS
- Frmpd1 (FERM and PDZ domain containing 1): acts upstream of or within, IMP PMID:36180221; IMP PMID:36787362
- Usp14 (ubiquitin specific peptidase 14): acts upstream of or within, IMP PMID:12368914
- Pafah1b1 (platelet-activating factor acetylhydrolase, isoform 1b, subunit 1): acts upstream of or within, IMP PMID:10729324
- P2rx2 (purinergic receptor P2X, ligand-gated ion channel, 2): acts upstream of or within, IMP PMID:12917379
- Apba2 (amyloid beta precursor protein binding family A member 2): acts upstream of or within, IGI with Apba1 (occurs in central nervous system) PMID:17167098; IGI with Apba3 (occurs in central nervous system) PMID:17167098 | involved in, IBA; IEA
- Grin2b (glutamate receptor, ionotropic, NMDA2B (epsilon 2)): acts upstream of or within, IMP PMID:8789948
- Exoc4 (exocyst complex component 4): involved in, IBA; ISO
- Unc13c (unc-13 homolog C): acts upstream of or within, IMP (occurs in cerebellum Purkinje cell layer) PMID:11150314 | involved in, IEA
- Gria2 (glutamate receptor, ionotropic, AMPA2 (alpha 2)): acts upstream of or within, IDA PMID:14687553 | involved in, ISO
- Mecp2 (methyl CpG binding protein 2): acts upstream of or within, IMP PMID:16399702
- Tpgs1 (tubulin polyglutamylase complex subunit 1): acts upstream of or within, IMP PMID:17360631
- Kcnma1 (potassium large conductance calcium-activated channel, subfamily M, alpha member 1): acts upstream of or within, IMP (occurs in deep cerebellar nucleus) PMID:15194823
- P2rx3 (purinergic receptor P2X, ligand-gated ion channel, 3): acts upstream of or within, IMP (occurs in hippocampus CA1) PMID:17074061
- Grm8 (glutamate receptor, metabotropic 8): involved in, TAS PMID:16045496; ISO
- Kcnip1 (Kv channel-interacting protein 1): involved in, NAS PMID:21349352
- Glra1 (glycine receptor, alpha 1 subunit): acts upstream of or within, IMP (occurs in spinal cord dorsal horn) PMID:12837931
- Gabrg2 (gamma-aminobutyric acid type A receptor, subunit gamma 2): acts upstream of or within, IDA PMID:12574411
- Dlgap1 (DLG associated protein 1): acts upstream of or within, TAS PMID:9882498
- Nrxn2 (neurexin II): acts upstream of or within, IGI with Nrxn3 PMID:12827191; IGI with Nrxn1 PMID:12827191
- Snap91 (synaptosomal-associated protein 91): involved in, IMP PMID:11102472
- Dlg2 (discs large MAGUK scaffold protein 2): acts upstream of or within, IMP PMID:12890763 | involved in, IEA; IBA
- Fgf12 (fibroblast growth factor 12): acts upstream of or within, IGI with Fgf14 PMID:17678857
- Grin1 (glutamate receptor, ionotropic, NMDA1 (zeta 1)): acts upstream of or within, TAS PMID:10846156 | involved in, IBA
- Cntnap2 (contactin associated protein-like 2): involved in, IMP PMID:23074245
- Sncg (synuclein, gamma): acts upstream of or within, IGI with Snca (occurs in hippocampus) PMID:20974939; IGI with Sncb (occurs in hippocampus) PMID:20974939 | involved in, IBA
- Pnoc (prepronociceptin): involved in, IEA; ISO
- Gjc1 (gap junction protein, gamma 1): acts upstream of or within, IMP PMID:15659592
- Grm7 (glutamate receptor, metabotropic 7): involved in, IDA PMID:12065412; IEA; ISO
- Cacna1a (calcium channel, voltage-dependent, P/Q type, alpha 1A subunit): acts upstream of or within, IMP (occurs in hippocampus CA1) PMID:10611370; IMP (occurs in cerebellar cortex) PMID:12040045; IMP (occurs in nucleus of trapezoid body) PMID:15548652 | involved in, IBA; ISO
- Syp (synaptophysin): acts upstream of or within, TAS PMID:12271488
- Grik2 (glutamate receptor, ionotropic, kainate 2 (beta 2)): acts upstream of or within, IGI with Grik1 (occurs in cingulate cortex) PMID:15928066; IMP (occurs in cingulate cortex) PMID:15928066 | involved in, ISO; IEA
- Cacna1c (calcium channel, voltage-dependent, L type, alpha 1C subunit): acts upstream of or within, IMP PMID:16251435
- Prkcg (protein kinase C, gamma): involved in, IMP PMID:8548809
- Syt10 (synaptotagmin X): involved in, IMP PMID:21496647; IBA
- Grm4 (glutamate receptor, metabotropic 4): acts upstream of or within, IMP PMID:8815915
- Sv2a (synaptic vesicle glycoprotein 2a): acts upstream of or within, TAS PMID:12687700 | involved in, IEA
- Kcnd3 (potassium voltage-gated channel, Shal-related family, member 3): involved in, NAS PMID:21349352
- Glrb (glycine receptor, beta subunit): involved in, IEA; ISO; ISS PMID:8717357
- Nrxn1 (neurexin I): acts upstream of or within, IGI with Nrxn2 PMID:12827191; IGI with Nrxn3 PMID:12827191
- Npy5r (neuropeptide Y receptor Y5): acts upstream of or within, IMP (occurs in hippocampus CA1) PMID:10557353; IMP (occurs in hippocampus pyramidal cell layer) PMID:10557353 | involved in, IBA
- Apba3 (amyloid beta precursor protein binding family A member 3): acts upstream of or within, IGI with Apba2 (occurs in central nervous system) PMID:17167098; IGI with Apba1 (occurs in central nervous system) PMID:17167098 | involved in, IBA
- Lrit1 (leucine-rich repeat, immunoglobulin-like and transmembrane domains 1): acts upstream of or within, IMP PMID:29590622
- Grin2a (glutamate receptor, ionotropic, NMDA2A (epsilon 1)): acts upstream of or within, IMP (occurs in hippocampus CA3) PMID:9147327 | involved in, ISO
- Npr2 (natriuretic peptide receptor 2): involved in, IMP PMID:17954614
- Hrh1 (histamine receptor H1): involved in, IBA; ISO
- Fbxo41 (F-box protein 41): acts upstream of or within, IMP PMID:35372812
- Snapin (SNAP-associated protein): acts upstream of or within, IMP (occurs in cerebral cortex) PMID:19217378
- Lrp8 (low density lipoprotein receptor-related protein 8, apolipoprotein e receptor): involved in, IMP PMID:18778775
- Ctnnb1 (catenin beta 1): acts upstream of or within, IMP PMID:14622577
- Myo6 (myosin VI): acts upstream of or within, IMP PMID:16819522
- Gipc1 (GIPC PDZ domain containing family, member 1): acts upstream of or within, IMP PMID:16819522
- Elfn2 (leucine rich repeat and fibronectin type III, extracellular 2): acts upstream of or within, IGI with Elfn1 PMID:32879010; IMP PMID:32879010 | involved in, IBA
- Gabrg1 (gamma-aminobutyric acid type A receptor subunit gamma 1): acts upstream of or within, IDA PMID:11891290
- Cacna1g (calcium channel, voltage-dependent, T type, alpha 1G subunit): acts upstream of or within, IGI with Gria1 (occurs in cerebellar cortex) PMID:19657020
- Elfn1 (leucine rich repeat and fibronectin type III, extracellular 1): acts upstream of or within, IGI with Elfn2 PMID:32879010 | involved in, IBA
- Clstn1 (calsyntenin 1): involved in, NAS PMID:11161476
- Slitrk5 (SLIT and NTRK-like family, member 5): acts upstream of or within, IMP PMID:20418887
- Htr1b (5-hydroxytryptamine (serotonin) receptor 1B): involved in, IEA; IBA; ISO
- Large1 (LARGE xylosyl- and glucuronyltransferase 1): acts upstream of or within, IMP PMID:16111892; IDA PMID:23222475; IMP PMID:23222475

Genes annotated directly: involved in, IBA (24):
Htr2a, Cacna1b, Htr2c, Chrm2, Htr6, Htr2b, Hrh3, Nlgn3, Htr5b, Chrm1, Hrh2, Drd4, Chrm3, Chrm5, Htr1a, Chrm4, Syt3, Slc18a3, Cacna1e, Syt9, Htr1f, Hrh4, Syt6, Htr5a

Genes annotated directly: involved in, IEA; IBA (6):
- Dlg1 (discs large MAGUK scaffold protein 1)
- Dlg3 (discs large MAGUK scaffold protein 3)
- Dlg4 (discs large MAGUK scaffold protein 4)
- Htr1d (5-hydroxytryptamine (serotonin) receptor 1D)
- Htr4 (5 hydroxytryptamine (serotonin) receptor 4)
- Htr7 (5-hydroxytryptamine (serotonin) receptor 7)

Genes annotated directly: involved in, ISO (6):
- Cav2 (caveolin 2)
- Gabra3 (gamma-aminobutyric acid type A receptor subunit alpha 3)
- Gria4 (glutamate receptor, ionotropic, AMPA4 (alpha 4))
- Grik5 (glutamate receptor, ionotropic, kainate 5 (gamma 2))
- Grm5 (glutamate receptor, metabotropic 5)
- Lrp6 (low density lipoprotein receptor-related protein 6)

Genes annotated directly: involved in, ISO; IEA (4):
- Pcdh8 (protocadherin 8)
- Gabrd (gamma-aminobutyric acid (GABA) A receptor, subunit delta)
- Gabra5 (gamma-aminobutyric acid type A receptor subunit alpha 5)
- Npy (neuropeptide Y)

Genes annotated directly: involved in, IEA (8):
Ap2b1, Grm6, Gabrb3, Unc13a, Pmch, Cep89, Chrna7, Rapsn

Complexes and other annotated entities (11):
- Kv4.3-KChIP1 channel complex: involved in, NAS PMID:21349352
- Muscle-type nicotinic acetylcholine receptor complex, alpha1-beta1-delta-epsilon: involved in, IEA
- Muscle-type nicotinic acetylcholine receptor complex, alpha1-beta1-delta-gamma: involved in, IEA
- Neuronal nicotinic acetylcholine receptor complex, 2xalpha4-3xbeta2: involved in, IEA
- Neuronal nicotinic acetylcholine receptor complex, 3xalpha4-2xbeta2: involved in, IEA
- Neuronal nicotinic acetylcholine receptor complex, alpha3-alpha6-beta2-beta3: involved in, IEA
- Neuronal nicotinic acetylcholine receptor complex, alpha3-alpha6-beta4: involved in, IEA
- Neuronal nicotinic acetylcholine receptor complex, alpha4-alpha5-beta2: involved in, IEA
- Neuronal nicotinic acetylcholine receptor complex, alpha7: involved in, IEA
- Neuronal nicotinic acetylcholine receptor complex, alpha7-beta2: involved in, IEA
- Neuronal nicotinic acetylcholine receptor complex, alpha9-alpha10: involved in, IEA

Further genes annotated to more specific terms (235):
Brsk1, Syn3, Trpv1, Cplx3, Gprin3, Als2, Hcrt, Mpp2, Grin3b, Tpbg, Ptchd1, Syt7, Prkn, Grid1, Shisa6, Cd24a, Rasd2, Celf6, Glra3, Abtb3, Drd1, Cbln2, Stx2, Slitrk3, Cplx4,
Kcnk2, Ppp1r9a, Doc2a, Rims2, Lypd1, Grik1, Syt8, Ckap5, Stxbp2, Mylk2, Npas4, Crhbp, Fchsd1, Dgki, Aph1c, Pak1, Snap29, Grid2, Lin7a, Gphn, Chrna6, Gabrr2, Doc2b, Chrnd, Chrna5,
Gabra1, Gabrq, Kcnq3, Ext1, Etv5, Dscam, Sptbn2, Glra2, Mef2c, Chrna10, Cacna1d, Syt13, Nr3c1, Egr3, Napb, Gabra2, Xbp1, Snap23, Chrna2, Cplx2, Snap25, Slc29a1, Chrna4, Park7, Th,
Cnih2, Insyn2a, Zdhhc12, Syn1, Syt1, Otof, Ppp3ca, Slc17a6, Lynx1, Sez6, Cx3cl1, Chrna9, Gabbr1, Syt4, Stx1a, Nf1, Cdk5, Drd2, Syt5, Eea1, Rph3al, Pvalb, Gabrb1, Dvl1, Dcdc2a,
Drd5, Ghrl, Slc17a8, Best1, Gabrb2, Slc6a2, Pten, Rims3, Rab3gap1, Slc6a3, Cacnb4, Clstn3, Ric3, Chrnb3, Chrnb4, Hapln4, Slc1a7, Chrdl1, P2rx6, Gria3, Ptprn2, Adarb1, Aph1b, Lin7c, Syt11,
Doc2g, Stx4a, Slc6a9, Nlgn2, Npff, Adora2a, Gabbr2, Cadps, Chrna3, Rac3, Stx1b, Slc6a5, Bdnf, Tsc2, Chrna1, Kcnj8, Mdga2, Erc2, Nr4a1, Adrb2, Vps54, Gabra6, Vamp2, Grin3a, Grik4,
Cadps2, Stxbp3, Chrng, Clcn3, Cnih3, Clptm1, Arid1b, Reln, Kcnq2, Grik3, Chrne, Chrnb1, Slc5a7, Insyn1, Rph3a, Napa, Grin2c, Pdlim4, Stx11, Rab3a, Gabrr1, Prrt2, Grm3, P2rx7, P2rx5,
Anks1b, Oprm1, Lin7b, Ssh1, Zzef1, Syt12, Comt, Glra4, Syn2, Fmr1, Adrb1, Chrnb2, Stx19, Shc3, Gabre, Wnt7a, Camk4, Nsg1, Plat, Atp1a3, Syt2, Erc1, Atxn1, Tmod2, Begain,
Anxa9, Mdga1, Gabrg3, Rims1, Ezh2, Pdzd11, Vamp1, Trim9, P2rx4, Ntf3, Grin2d, P2rx1, Efr3a, Stxbp1, Gabrp, Adora1, Drd3, Ppfia3, Gpr39, Stac3, Kif1b, Oprl1, Synj1, Prkaca, Cplx1,
Rac1, Lrrk2, Notch1, Vamp7, Abcc8, Ppt1, Gabra4, Crh, Fchsd2, Snap47
